putrescine catabolic process
Canis lupus familiaris, Gene Ontology annotations

The chemical reactions and pathways resulting in the breakdown of putrescine, 1,4-diaminobutane; putrescine is the metabolic precursor of spermidine and spermine.

Identifier: GO:0009447
Synonyms: putrescine breakdown; putrescine catabolism; putrescine degradation
Parent terms: is a polyamine catabolic process; is a putrescine metabolic process
Aspect: biological process
Evidence codes: IEA electronic annotation

Genes annotated directly (1):
- SAT1 (spermidine/spermine N1-acetyltransferase 1): involved in, IEA
